# PD170032

Organism: Homo sapiens
Source: Probes & Drugs

Targets (4):
- BTK (Bruton tyrosine kinase): cellular pActivity 7.44
- EGFR (epidermal growth factor receptor): cellular pActivity 7.42
- ITK (IL2 inducible T cell kinase): covalent
- JAK3 (Janus kinase 3): cellular pActivity 8.38
